Organism: Rattus norvegicus
Source: Rat Genome Database disease ontology annotations
Evidence codes: ISO sequence orthology

Genes annotated directly (1):
- Ift81 (intraflagellar transport 81): ISO from OMIM; ISO from ClinVar PMID:25741868

Disease: short-rib thoracic dysplasia 19 with or without polydactyly
An asphyxiating thoracic dystrophy that has material basis in compound heterozygous mutation in the IFT81 gene on chromosome 12q24.
Identifier: DOID:0080295
Synonyms: IFT81-RELATED DISORDERS; short-rib thoracic dysplasia 19 without polydactyly; SRTD19
Parent terms: is a asphyxiating thoracic dystrophy; is a autosomal recessive disease
